# CELIPROLOL

Organism: Homo sapiens
Source: DGIdb

Targets (8):
- ABCB1 (ATP binding cassette subfamily B member 1): PharmGKB
- ADRA2A (adrenoceptor alpha 2A): inhibitor; ChEMBL
- ADRA2B (adrenoceptor alpha 2B): inhibitor; ChEMBL
- ADRA2C (adrenoceptor alpha 2C): inhibitor; ChEMBL
- ADRB1 (adrenoceptor beta 1): inhibitor; ChEMBL, DTC
- ADRB2 (adrenoceptor beta 2): agonist; ChEMBL
- KCNH2 (potassium voltage-gated channel subfamily H member 2): PharmGKB
- SLCO1A2 (solute carrier organic anion transporter family member 1A2): PharmGKB
